Disease: POLYCYSTIC LIPOMEMBRANOUS OSTEODYSPLASIA WITH SCLEROSING LEUKOENCEPHALOPATHY 1
Species: Homo sapiens
Database: DisGeNET, all sources
UMLS: C4721893
Class: Disease or Syndrome

Score 0.3 or more (2):
TYROBP, TREM2

Score below 0.1, mostly text-mined (5):
CSF1R IL15 CXCL5 TNF C9orf72
